Gene list: regulation of vascular endothelial growth factor receptor signaling pathway (GO:0030947)
Species: Danio rerio
Database: FishEnrichr library GO Biological Process GeneRIF
Set type: genes linked to the term through PubMed papers that mention both

Genes (13):
rbpja, etsrp, vegfaa, cxcl8a, vegfd, flt1, vegfc, ftr82, mafba, kdr, cyp27b1, dre-mir-9-1, vdra
